Transcription factor: Hoxc9 (homeobox C9)
Species: Mus musculus
Database: TransmiR v3, ChIP-seq

Level 1: binding at a predicted promoter (172):
mmu-let-7a-2, mmu-let-7g, mmu-mir-100, mmu-mir-101b, mmu-mir-101c, mmu-mir-106a, mmu-mir-10a, mmu-mir-12196, mmu-mir-12201, mmu-mir-12202, mmu-mir-12204, mmu-mir-124-2, mmu-mir-124b, mmu-mir-125b-1, mmu-mir-1264, mmu-mir-127, mmu-mir-128-2, mmu-mir-1298, mmu-mir-130c, mmu-mir-135b, mmu-mir-15b, mmu-mir-16-2, mmu-mir-17, mmu-mir-1892, mmu-mir-1893,
mmu-mir-1895, mmu-mir-1897, mmu-mir-18a, mmu-mir-1907, mmu-mir-1911, mmu-mir-1912, mmu-mir-1930, mmu-mir-1945, mmu-mir-1951, mmu-mir-1960, mmu-mir-1962, mmu-mir-1963, mmu-mir-1970c, mmu-mir-19a, mmu-mir-19b-1, mmu-mir-200a, mmu-mir-200b, mmu-mir-204, mmu-mir-20a, mmu-mir-216b, mmu-mir-21c, mmu-mir-26a-2, mmu-mir-26b, mmu-mir-290a, mmu-mir-291a,
mmu-mir-291b, mmu-mir-292a, mmu-mir-293, mmu-mir-294, mmu-mir-295, mmu-mir-301a, mmu-mir-3059, mmu-mir-3063, mmu-mir-3067, mmu-mir-3070-1, mmu-mir-3070-2, mmu-mir-3074-1, mmu-mir-3080, mmu-mir-3081, mmu-mir-3083, mmu-mir-3084-2, mmu-mir-3095, mmu-mir-3097, mmu-mir-3103, mmu-mir-3109, mmu-mir-326, mmu-mir-33, mmu-mir-331, mmu-mir-335, mmu-mir-340,
mmu-mir-342, mmu-mir-344-2, mmu-mir-344g, mmu-mir-3473b, mmu-mir-34b, mmu-mir-34c, mmu-mir-3552, mmu-mir-3967, mmu-mir-429, mmu-mir-431, mmu-mir-433, mmu-mir-448, mmu-mir-466f-4, mmu-mir-504, mmu-mir-505, mmu-mir-5098, mmu-mir-5101, mmu-mir-5103, mmu-mir-5104b, mmu-mir-5118, mmu-mir-5123, mmu-mir-5124b, mmu-mir-5125, mmu-mir-5129, mmu-mir-5135,
mmu-mir-546, mmu-mir-574, mmu-mir-592, mmu-mir-6240, mmu-mir-6347, mmu-mir-6355, mmu-mir-6363, mmu-mir-6367, mmu-mir-6370, mmu-mir-6380, mmu-mir-6383, mmu-mir-6394, mmu-mir-6397, mmu-mir-6400, mmu-mir-6406, mmu-mir-6409, mmu-mir-6411, mmu-mir-6412, mmu-mir-6413, mmu-mir-6416, mmu-mir-669n, mmu-mir-676, mmu-mir-682, mmu-mir-6896, mmu-mir-6899,
mmu-mir-6906, mmu-mir-691, mmu-mir-692-2, mmu-mir-6935, mmu-mir-6938, mmu-mir-6954, mmu-mir-6957, mmu-mir-6973b, mmu-mir-6977, mmu-mir-6994, mmu-mir-6995, mmu-mir-7002, mmu-mir-7005, mmu-mir-701, mmu-mir-7023, mmu-mir-7042, mmu-mir-7044, mmu-mir-7049, mmu-mir-7051, mmu-mir-706, mmu-mir-7061, mmu-mir-7074, mmu-mir-708, mmu-mir-709, mmu-mir-7117,
mmu-mir-7216, mmu-mir-7219, mmu-mir-7230, mmu-mir-759, mmu-mir-760, mmu-mir-764, mmu-mir-7655, mmu-mir-7659, mmu-mir-7666, mmu-mir-7670, mmu-mir-7675, mmu-mir-7685, mmu-mir-7687, mmu-mir-7689, mmu-mir-8111, mmu-mir-8120, mmu-mir-871, mmu-mir-873b, mmu-mir-879, mmu-mir-92a-1, mmu-mir-9768, mmu-mir-9b-2

Level 2: binding at a promoter supported by high-throughput data (28):
- mmu-mir-302b
- mmu-mir-6987
- mmu-mir-7015
- mmu-mir-302c
- mmu-mir-302d
- mmu-mir-7656
- mmu-mir-5124a
- mmu-mir-6369
- mmu-mir-10b
- mmu-mir-6930
- mmu-mir-688
- mmu-mir-137
- mmu-mir-181b-2
- mmu-mir-488
- mmu-let-7c-1
- mmu-mir-302a
- mmu-mir-99a
- mmu-mir-6992
- mmu-mir-219a-2
- mmu-mir-367
- mmu-mir-449b
- mmu-mir-6769b
- mmu-mir-125b-2
- mmu-mir-449c
- mmu-mir-449a
- mmu-mir-181a-2
- mmu-mir-615
- mmu-mir-721
